Organism: Homo sapiens
Source: Harmonizome dataset GWAS Catalog SNP-Phenotype Associations
Set type: phenotype
Association: gene-phenotype associations by manual GWAS curation
Measurement: genetic association by data aggregation from genome-wide association and other genetic association studies

Genes (15):
BCHE, CELSR2, APOC1, OASL, APOB, TOMM40, LOC102724766, HFE, LDLR, SLC17A4, GCKR, IL1RAPL1, MEPE, IRX4, APCDD1L-DT

Gene set: Cardiovascular disease risk factors
disease cluster belonging to disease group cardiovascular (Genetic Association Database)
Link: https://www.ebi.ac.uk/gwas/search?query=Cardiovascular disease risk factors
